GO term: histone H1-4K34 acetyltransferase activity
Species: Canis lupus familiaris
Database: Gene Ontology annotations
Description: Catalysis of the reaction: acetyl-CoA + histone H1-4 L-lysine (position 34) = CoA + histone H1-4 N6-acetyl-L-lysine (position 34).
Identifier: GO:0140187
Parent terms: is a histone H1 acetyltransferase activity
Aspect: molecular function
Evidence codes: IEA electronic annotation

Genes annotated directly (1):
- KAT2A (lysine acetyltransferase 2A): enables, IEA
